Organism: Mus musculus
Source: Gene Ontology annotations
Aspect: cellular component
Evidence codes: IDA direct assay; IEA electronic annotation; ISO sequence orthology

Genes annotated directly (5):
- Celf1 (CUGBP, Elav-like family member 1): located in, ISO
- Eppk1 (epiplakin 1): located in, ISO
- Pdcl3 (phosducin-like 3): located in, IEA; ISO
- Sorl1 (sortilin-related receptor, LDLR class A repeats-containing): located in, IDA PMID:11082041
- Zdhhc19 (zinc finger, DHHC domain containing 19): located in, IEA; ISO

GO term: perinucleolar compartment
The perinucleolar compartment (PNC) is a subnuclear structure associated with, but structurally distinct from, the nucleolus. The PNC contains large amounts of the heterogeneous nuclear ribonucleoprotein complex (hnRNP) called hnRNP 1 (PTB). Many RNA binding proteins as well as RNA polymerase III transcripts are highly enriched in this compartment. PTB and pol III transcripts are required for the integrity of the PNC.
Identifier: GO:0097356
Synonyms: perinucleolar region
Parent terms: is a cellular anatomical structure; part of nuclear lumen
